Organism: Caenorhabditis elegans
Source: WormEnrichr library Anatomic Associations WormBase 2018
Set type: genes associated with an anatomical structure

Genes (25):
- rme-6 (Receptor-mediated endocytosis protein 6)
- pkhm-2 (PH domain-containing protein;RUN domain-containing protein)
- coh-1 (Rad21/Rec8-like protein C-terminal eukaryotic domain-containing protein;Rad21_Rec8 domain-containing protein)
- apa-2 (AP-2 complex subunit alpha)
- epn-1 (ENTH domain-containing protein)
- nhr-48 (Nuclear hormone receptor family member nhr-48;Nuclear receptor domain-containing protein)
- mbk-1 (Dual specificity tyrosine-phosphorylation-regulated kinase mbk-1)
- lin-15B (Protein lin-15B)
- sygl-1 (Ecdysone-induced protein 74EF)
- acdh-7 (Medium-chain specific acyl-CoA dehydrogenase, mitochondrial)
- flwr-1 (Calcium channel flower)
- tag-123 (Transmembrane 9 superfamily member)
- sft-4 (Surfeit locus protein 4 homolog)
- tbc-1 (TBC1 domain family member 23)
- gln-6 (glutamine synthetase)
- lst-1 (Lateral signaling target 1 protein)
- tat-4 (Phospholipid-transporting ATPase)
- gas-1 (putative NADH dehydrogenase)
- tat-2 (Phospholipid-transporting ATPase)
- R08E3.3 (CCDC22 N-terminal domain-containing protein)
- Y54F10BM.3 (Tyrosine-protein phosphatase domain-containing protein)
- puf-9 (PUM-HD domain-containing protein)
- mek-1 (Dual specificity mitogen-activated protein kinase kinase mek-1)
- suca-1 (Succinate--CoA ligase)
- F20D1.3 (Protein Skeletor)

Gene list: anterior gonad arm(WBbt:0005374)
